choloyl-CoA hydrolase activity
Mus musculus, Gene Ontology annotations

Catalysis of the reaction: choloyl-CoA + H2O = cholate + CoA.

Identifier: GO:0033882
Parent terms: is a acyl-CoA hydrolase activity
Aspect: molecular function
Evidence codes: EXP inferred from experiment; IEA electronic annotation; ISO sequence orthology; ISS sequence or structural similarity

Genes annotated directly (2):
- Acot8 (acyl-CoA thioesterase 8): enables, EXP PMID:11673457; IEA; ISO
- Baat (bile acid-Coenzyme A: amino acid N-acyltransferase): enables, IEA; ISS; ISO
